# negative regulation of iron export across plasma membrane

Organism: Sus scrofa
Source: Gene Ontology annotations
Aspect: biological process
Evidence codes: IEA electronic annotation

Any process that stops, prevents or reduces the frequency, rate or extent of export of iron ions from inside of a cell, across the plasma membrane and into the extracellular region.

Genes annotated directly (1):
- HAMP (hepcidin antimicrobial peptide): involved in, IEA

Identifier: GO:1904039
Parent terms: is a negative regulation of iron ion transmembrane transport; is a regulation of iron export across plasma membrane
Regulates: negatively regulates iron ion export across plasma membrane
